Gene list: MP_DECREASED_INTERLEUKIN_2_LEVEL
Species: Mus musculus
Database: MSigDB 2026.2.Mm, Mammalian Phenotype Ontology
Description: reduction in the amount of a soluble substance elaborated by antigen- or mitogen-stimulated T-cells which induces DNA synthesis in naive lymphocytes
Exact source: MP:0014847

Members (5):
C9orf72 Nfkb1 Irf1 Stat4 Foxn1
